Organism: Mus musculus
Source: Alliance of Genome Resources disease annotations
Evidence codes: IEA electronic annotation

Associated genes (1):
- Pigc (phosphatidylinositol glycan anchor biosynthesis, class C): implicated via orthology, IEA based on PIGC (Hsa)

Disease: glycosylphosphatidylinositol biosynthesis defect 16
An autosomal recessive intellectual developmental disorder that has material basis in homozygous or compound heterozygous mutation in the PIGC gene on chromosome 1q23.
Identifier: DOID:0081223
Synonyms: intellectual developmental disorder, autosomal recessive 62; mental retardation, autosomal recessive 62; MRT62
Parent terms: is a autosomal recessive intellectual developmental disorder; is a Glycosylphosphatidylinositol Deficiency
